congenital amegakaryocytic thrombocytopenia 1
Rattus norvegicus, Rat Genome Database disease ontology annotations

A congenital amegakaryocytic thrombocytopenia that is characterized by onset of thrombocytopenia and megakaryocytopenia in infancy or early childhood that has material basis in autosomal homozygous or compound heterozygous mutation in the myeloproliferative leukemia virus oncogene on chromosome 1p34.

Identifier: DOID:0061005
Synonyms: CAMT1
Parent terms: is a congenital amegakaryocytic thrombocytopenia
Evidence codes: ISO sequence orthology

Genes annotated directly (1):
- Mpl (MPL proto-oncogene, thrombopoietin receptor): ISO from OMIM; ISO from ClinVar PMID:10971406
